snRNA binding (GO:0017069)
Caenorhabditis elegans, WormEnrichr library GO Molecular Function GeneRIF Predicted zscore

Set type: genes predicted for the term from their co-expression with genes already linked to it

Genes (200):
aap-1, aka-1, ani-1, apc-1, apc-17, apr-1, aspm-1, athp-1, bath-19, bath-34, bath-7, bltp-2, brf-1, btf-1, C08F8.3, C09D4.4, C16A11.3, C16C8.12, C17G10.1, C27D9.1, C27F2.7, C28A5.1, C30G12.6, C32D5.10, C49F5.6,
C50B6.3, C50E3.5, C50F2.2, cbd-1, ced-3, cgh-1, citk-2, cku-70, clk-2, cpb-3, crml-1, cye-1, D1044.6, deps-1, dgtr-1, dna-2, dog-1, dom-3, drp-1, dscc-1, duo-1, duo-3, egg-3, ego-1, eri-1,
F25G6.9, F26G1.1, F31F6.2, F45F2.10, F46B6.5, F52C6.3, F54D10.4, F54E12.2, F55A11.4, F55A12.5, gex-3, gla-3, gld-3, gldr-2, glh-3, glp-1, gon-14, gon-4, gsox-1, H04D03.2, hcp-1, herd-1, heri-1, him-1, him-17,
hira-1, hpo-40, hrpk-2, hsr-9, htp-3, icp-1, ifet-1, ima-1, ints-2, ints-4, isw-1, K05C4.4, K09D9.12, K09E3.7, K11H3.4, K11H3.8, K12D12.5, klc-1, klp-19, lex-1, lotr-1, M01F1.8, mel-28, memi-1, memi-2,
mes-4, met-2, mex-5, mip-1, mip-2, mre-11, msh-2, msh-5, msh-6, mut-7, nefr-1, nemp-1, nfi-1, nfx-1, nmy-2, nop-1, nos-1, npp-10, npp-14, npp-15, npp-21, npp-3, npp-6, npp-9, ntl-2.2,
oops-1, orc-1, orc-4, pgap-1, picc-1, pid-5, pig-1, plk-1, pold-1, pole-1, polq-1, puf-11, puf-3, puf-5, puf-8, R06C7.2, R10H10.7, R119.1, rad-54.L, rcor-1, rev-3, rga-3, rme-2, rmh-1, rod-1,
rpap-2, rrf-3, rsa-2, rtel-1, scc-1, scc-3, secs-1, sep-1, set-14, sin-3, smc-4, smc-5, smc-6, smgl-2, snpc-1.2, snpc-4, spd-5, sqv-5, srgp-1, sumv-1, sun-1, T07C4.3, T11G6.5, T24D1.2, T26A5.2,
tbcd-1, tbck-1, tim-1, ulp-2, W06B4.1, wago-1, wdr-5.3, wee-1.3, wrn-1, xnd-1, xpf-1, Y119C1A.1, Y37H2A.18, Y43E12A.3, Y53C10A.1, Y57A10A.4, ythc-2, zif-1, zim-3, ZK809.5, ZK973.1, ztf-1, ztf-20, ztf-8, zyg-9
